Set: hsa-miR-302d-3p
Species: Homo sapiens
Database: Harmonizome dataset MiRTarBase microRNA Targets
Link: http://mirtarbase.mbc.nctu.edu.tw/php/detail.php?mirtid=MIRT000092
Set type: microRNA
Association: target gene-microRNA associations from low-throughput or high-throughput microRNA targeting studies
Measurement: association by data aggregation

Genes (11):
- VEGFA (vascular endothelial growth factor A)
- KLF13 (KLF transcription factor 13)
- NR4A2 (nuclear receptor subfamily 4 group A member 2)
- AKT1 (AKT serine/threonine kinase 1)
- MBNL2 (muscleblind like splicing regulator 2)
- LEFTY2 (left-right determination factor 2)
- CCND2 (cyclin D2)
- ERBB4 (erb-b2 receptor tyrosine kinase 4)
- LEFTY1 (left-right determination factor 1)
- TRPS1 (transcriptional repressor GATA binding 1)
- CDK2 (cyclin dependent kinase 2)
